Organism: Gallus gallus
Source: Gene Ontology annotations
Aspect: biological process
Evidence codes: IEA electronic annotation

Genes annotated directly (1):
- ROCK2 (Rho associated coiled-coil containing protein kinase 2): involved in, IEA

GO term: positive regulation of centrosome duplication
Any process that increases the frequency, rate or extent of centrosome duplication. Centrosome duplication is the replication of a centrosome, a structure comprised of a pair of centrioles and peri-centriolar material from which a microtubule spindle apparatus is organized.
Identifier: GO:0010825
Parent terms: is a regulation of centrosome duplication; is a positive regulation of cell cycle process
Regulates: positively regulates centrosome duplication
